# negative regulation of MAP kinase activity (GO:0043407)

Organism: Danio rerio
Source: FishEnrichr library GO Biological Process 2018
Set type: genes annotated to a Gene Ontology biological process

Genes (13):
- aida (axin interactor, dorsalization associated)
- il17rd (interleukin 17 receptor D)
- dusp5 (dual specificity phosphatase 5)
- dusp1 (dual specificity phosphatase 1)
- spry4 (sprouty homolog 4 (Drosophila))
- dusp10 (dual specificity phosphatase 10)
- spry2 (sprouty RTK signaling antagonist 2)
- si:dkey-175m17
- inpp5ka (inositol polyphosphate-5-phosphatase Ka)
- inpp5kb (inositol polyphosphate-5-phosphatase Kb)
- dusp4 (dual specificity phosphatase 4)
- spry1 (sprouty homolog 1, antagonist of FGF signaling (Drosophila))
- dusp2 (dual specificity phosphatase 2)
